Organism: Homo sapiens
Source: Gene Ontology annotations
Aspect: biological process
Further genes annotated only to more specific terms: 318
Evidence codes: IBA biological aspect of ancestor; IDA direct assay; IEA electronic annotation; IEP expression pattern; IMP mutant phenotype; ISS sequence or structural similarity; NAS non-traceable author statement

Genes annotated directly (17):
- ALS2 (alsin Rho guanine nucleotide exchange factor ALS2): involved in, IDA PMID:16049005
- ANKRD27 (ankyrin repeat domain 27): involved in, IBA; IEA
- BAIAP2 (BAR/IMD domain containing adaptor protein 2): involved in, IMP PMID:41133935
- BMP7 (bone morphogenetic protein 7): acts upstream of or within, IDA PMID:16325379 | involved in, IEA
- CNTNAP1 (contactin associated protein 1): involved in, IMP PMID:24319099; IMP PMID:27818385; ISS; IBA; 1 more
- LRRK2 (leucine rich repeat kinase 2): involved in, IMP PMID:17114044
- MAP1S (microtubule associated protein 1S): involved in, IEP PMID:15528209
- NGF (nerve growth factor): acts upstream of or within, IDA PMID:17724343 | involved in, IBA
- NLGN1 (neuroligin 1): involved in, NAS PMID:29504935
- NRXN1 (neurexin 1): involved in, NAS PMID:29504935
- NYAP1 (neuronal tyrosine phosphorylated phosphoinositide-3-kinase adaptor 1): involved in, IEA; ISS; IBA
- NYAP2 (neuronal tyrosine-phosphorylated phosphoinositide-3-kinase adaptor 2): involved in, IEA; ISS; IBA
- PACSIN1 (protein kinase C and casein kinase substrate in neurons 1): involved in, ISS; IBA
- SHTN1 (shootin 1): involved in, ISS; IBA; IEA
- SLC9A6 (solute carrier family 9 member A6): acts upstream of or within, IDA PMID:24035762
- TRIO (trio Rho guanine nucleotide exchange factor): involved in, IMP PMID:32109419
- UBB (ubiquitin B): acts upstream of or within, IMP PMID:17571083

Genes annotated directly: involved in, ISS (10):
- NBL1 (NBL1, DAN family BMP antagonist)
- DICER1 (dicer 1, ribonuclease III)
- SRGAP2 (SLIT-ROBO Rho GTPase activating protein 2)
- EPB41L3 (erythrocyte membrane protein band 4.1 like 3)
- CNTNAP2 (contactin associated protein 2)
- ATP7A (ATPase copper transporting alpha)
- DNM2 (dynamin 2)
- DTNBP1 (dystrobrevin binding protein 1)
- TUNAR (transmembrane neural differentiation associated intracellular calcium regulator)
- ZNF335 (zinc finger protein 335)

Genes annotated directly: involved in, IBA (11):
BDNF, GAS7, MYO16, NCKAP1, NCKAP1L, NTF3, NTF4, PPP1R12A, PPP1R12B, PPP1R12C, SGK1

Genes annotated directly: involved in, ISS; IEA (9):
ATP9A CTTN DAB2IP DBNL GPM6A KIF20B KLK8 PAK1 PLXNB1

Genes annotated directly: involved in, IEA (11):
ADORA2A, DMD, ITGA1, MAP2K1, PRICKLE1, RAC1, TAOK2, UGT8, VPS54, WNT5A, WNT7B

Complexes and other annotated entities (2):
- NLGN1(-SSA-SSB) - NRXN1-beta(-SS4) complex: involved in, NAS PMID:29504935
- NLGN1(+SSA+SSB) - NRXN1-beta(-SS4) complex: involved in, NAS PMID:29504935

GO term: neuron projection morphogenesis
The process in which the anatomical structures of a neuron projection are generated and organized. A neuron projection is any process extending from a neural cell, such as axons or dendrites.
Identifier: GO:0048812
Parent terms: is a plasma membrane bounded cell projection morphogenesis; part of neuron projection development
Child terms with annotated genes: axonogenesis (277); dendrite morphogenesis (42); dendritic spine morphogenesis (17); neuron projection guidance (178); neuron projection arborization (15); neuron projection extension (53)
